Organism: Danio rerio
Source: FishEnrichr library Phenotype GeneRIF
Set type: genes linked to the term through PubMed papers that mention both

Genes (9):
- anos1a (anosmin 1a)
- col4a5 (collagen type IV alpha 5 chain)
- col4a6 (collagen, type IV, alpha 6)
- cyfip2 (cytoplasmic FMR1 interacting protein 2)
- nrp1a (neuropilin 1a)
- nrp2b (neuropilin 2b)
- rab7a (RAB7a, member RAS oncogene family)
- robo2 (roundabout, axon guidance receptor, homolog 2 (Drosophila))
- top2b (DNA topoisomerase II beta)

Set: sensory neuron axon guidance
